Gene list: GOBP_KINETOCHORE_ORGANIZATION
Species: Homo sapiens
Database: MSigDB 2026.2.Hs, GO biological process
Description: kinetochore organization
Exact source: GO:0051383

Members (34):
CENPA, CENPC, CENPE, CENPF, CENPH, CENPI, CENPK, CENPN, CENPO, CENPP, CENPT, CENPW, CENPX, DLGAP5, H3-3A, H3-3B, H3-5, H3-7, H3Y1, H3Y2, HJURP, ITGB3BP, KNTC1, MIS12, MIS18A,
MIS18BP1, NASP, NUF2, OIP5, POGZ, RNF4, SENP6, SUGT1, TRAPPC12
